PPP1R14D (Homo sapiens): relations recorded in curated interaction databases

PPP1R14D interacts with LANCL2 (BioGRID) [PMID 33961781]; MAPK9 (BioGRID) [PMID 33961781]; PNMA2 (BioGRID) [PMID 33961781]; PPP1CC (BioGRID) [PMID 28330616].